mitochondrion distribution
Aspergillus nidulans FGSC A4, Gene Ontology annotations

Any process that establishes the spatial arrangement of mitochondria between and within cells.

Identifier: GO:0048311
Synonyms: distribution of mitochondria; mitochondrial distribution
Parent terms: is a mitochondrion localization
Child terms with annotated genes: mitochondrion inheritance (6); intracellular distribution of mitochondria (2)
Aspect: biological process
Evidence codes: IEA electronic annotation

Genes annotated directly (1):
- ANIA_08874 (dynamin-related GTPase DNM1): involved in, IEA

Further genes annotated to more specific terms (6):
ANIA_00673, ANIA_01093, ANIA_05786, clu1, gem1, phb1
